oxidoreductase activity (GO:0016491)
Sus scrofa, miEAA, GO Annotations indirect mature

microRNAs (2):
ssc-let-7e, ssc-miR-125b
